# GTPase activator activity

Organism: Escherichia coli K-12
Source: Gene Ontology annotations
Aspect: molecular function
Evidence codes: IDA direct assay; IEA electronic annotation

Binds to and increases the activity of a GTPase, an enzyme that catalyzes the hydrolysis of GTP.

Genes annotated directly (1):
- yihI (Der GTPase-activating protein YihI): enables, IDA PMID:20434458; IEA

Identifier: GO:0005096
Synonyms: GAP activity
Parent terms: is a enzyme activator activity; is a GTPase regulator activity
